Set: Retinoic Acid Role in Endometriosis
Species: Homo sapiens
Database: Enrichr library Elsevier Pathway Collection
Set type: genes taking part in a curated pathway
Resource: http://www.transgene.ru/disease-pathways/

Genes (13):
- ALDH1A2 (aldehyde dehydrogenase 1 family member A2)
- CRABP2 (cellular retinoic acid binding protein 2)
- CYP1B1 (cytochrome P450 family 1 subfamily B member 1)
- CYP26A1 (cytochrome P450 family 26 subfamily A member 1)
- ESR2 (estrogen receptor 2)
- FABP5 (fatty acid binding protein 5)
- HSD17B2 (hydroxysteroid 17-beta dehydrogenase 2)
- PGR (progesterone receptor)
- PPARD (peroxisome proliferator activated receptor delta)
- RARA (retinoic acid receptor alpha)
- RBP1 (retinol binding protein 1)
- RXRA (retinoid X receptor alpha)
- STRA6 (signaling receptor and transporter of retinol STRA6)
